Organism: Mus musculus
Source: Alliance of Genome Resources disease annotations
Evidence codes: IEA electronic annotation

Associated genes (1):
- Tll1 (tolloid-like): implicated via orthology, IEA based on TLL1 (Hsa)

Disease: atrial heart septal defect 6
An atrial heart septal defect type 6 that has material basis in heterozygous mutation in the TLL1 gene on chromosome 4q32.
Identifier: DOID:0110111
Synonyms: ASD6; atrial septal defect 6
Parent terms: is a autosomal dominant disease; is a atrial heart septal defect
